Compound: prostaglandin A2
Species: Homo sapiens
Database: DSigDB
Evidence: PubChem bioassay activity

Targets (14):
- ALDH1A1 (aldehyde dehydrogenase 1 family member A1): Potency 39.8107 uM
- BAZ2B (bromodomain adjacent to zinc finger domain 2B): Potency 50.1187 uM
- CDC25B (cell division cycle 25B)
- DUSP1 (dual specificity phosphatase 1)
- EHMT2 (euchromatic histone lysine methyltransferase 2): Potency 35.4813 uM
- HPGD (15-hydroxyprostaglandin dehydrogenase): Potency 22.3872 uM
- ITGA4 (integrin subunit alpha 4)
- MCL1 (MCL1 apoptosis regulator, BCL2 family member)
- PABPC1 (poly(A) binding protein cytoplasmic 1)
- POLB (DNA polymerase beta): Potency 3.1623 uM
- PTBP1 (polypyrimidine tract binding protein 1)
- PTGER2 (prostaglandin E receptor 2)
- PTPN22 (protein tyrosine phosphatase non-receptor type 22)
- PTPN7 (protein tyrosine phosphatase non-receptor type 7): IC50 13.7 uM
